regulation of mammary gland epithelial cell proliferation
Homo sapiens, Harmonizome dataset GO Biological Process Annotations

Any process that modulates the frequency, rate or extent of mammary gland epithelial cell proliferation. (Gene Ontology, GO_0033599)

Link: http://amigo.geneontology.org/amigo/term/GO:0033599
Set type: biological process
Association: gene-biological process associations from curated gene annotations
Measurement: association by literature curation

Genes (15):
BAX BRCA2 CCND1 DEAF1 ETV4 GATA3 GPX1 HOXA5 IQGAP3 MED1 PHB2 PYGO2 ROBO1 RREB1 ZNF703
